Organism: Homo sapiens
Source: miEAA, NPInter mature

microRNAs (10):
hsa-miR-526b-3p, hsa-miR-93-3p, hsa-miR-613, hsa-miR-372-3p, hsa-miR-519d-3p, hsa-miR-1224-3p, hsa-miR-106a-3p, hsa-miR-302d-3p, hsa-miR-20b-3p, hsa-miR-106b-3p

microRNA set: LINC00887
